# GOBP_RESPONSE_TO_AUDITORY_STIMULUS

Organism: Homo sapiens
Source: MSigDB 2026.2.Hs, GO biological process

response to auditory stimulus

Members (28):
ATOH7, ATP1A2, ATP8A2, CALB1, CHRNA10, CHRNA9, CNTNAP2, CXCL10, DCANP1, DRD2, ERCC8, GAP43, HTT, KCNC1, MDK, NEUROG1, NRXN1, NRXN2, PTN, SCN11A, SHANK3, SLC26A5, STRA6, TACR1, TIFAB,
UCN, USP53, XPC

Exact source: GO:0010996
